Gene list: neuroepithelial cell differentiation (GO:0060563)
Species: Danio rerio
Database: FishEnrichr library GO Biological Process 2018
Set type: genes annotated to a Gene Ontology biological process

Genes (13):
- crb3a (crumbs cell polarity complex component 3a)
- lef1 (lymphoid enhancer binding factor 1)
- pdzd7b (PDZ domain containing 7b)
- atoh1a (atonal bHLH transcription factor 1a)
- wnt11 (wingless-type MMTV integration site family, member 11)
- chm (CHM Rab escort protein)
- myo6b (myosin VIb)
- whrna (whirlin a)
- pdzd7a (PDZ domain containing 7a)
- whrnb (whirlin b)
- ush1c (Usher syndrome 1C)
- med24 (mediator complex subunit 24)
- atoh1b (atonal bHLH transcription factor 1b)
